Organism: Homo sapiens
Source: Harmonizome dataset HPO Gene-Disease Associations
Set type: phenotype
Association: gene-phenotype associations by mapping disease genes to disease phenotypes
Measurement: association by data aggregation

Genes (14):
ADGRG1, SLC52A3, REEP1, KIF1A, RAB18, ZFYVE27, KIF5A, FA2H, RTN2, ZNF592, SPART, GBA2, STUB1, SPG11

Gene list: ankle clonus
Clonus is an involuntary tendon reflex that causes repeated flexion and extension of the foot. Ankle clonus is tested by rapidly flexing the foot upward. (Human Phenotype Ontology, HP_0011448)
Link: http://compbio.charite.de/hpoweb/showterm?id=HP:0011448
